Organism: Mus musculus
Source: miEAA, GO Annotations indirect mature

microRNAs (85):
- mmu-miR-681
- mmu-miR-1843b-5p
- mmu-miR-203-3p
- mmu-miR-467h
- mmu-miR-129-2-3p
- mmu-miR-1896
- mmu-miR-3099-3p
- mmu-miR-3108-5p
- mmu-miR-5135
- mmu-miR-214-3p
- mmu-miR-17-5p
- mmu-miR-5125
- mmu-miR-758-3p
- mmu-miR-3082-5p
- mmu-miR-495-3p
- mmu-miR-292a-5p
- mmu-miR-101a-3p
- mmu-let-7b-5p
- mmu-miR-362-5p
- mmu-miR-29b-1-5p
- mmu-miR-15a-5p
- mmu-miR-1192
- mmu-miR-3089-5p
- mmu-miR-9-5p
- mmu-miR-3087-3p
- mmu-miR-3470a
- mmu-miR-199a-3p
- mmu-miR-339-5p
- mmu-miR-1897-5p
- mmu-miR-122-5p
- mmu-miR-3106-5p
- mmu-miR-136-5p
- mmu-miR-546
- mmu-miR-340-5p
- mmu-miR-1195
- mmu-miR-5101
- mmu-miR-541-5p
- mmu-miR-181a-5p
- mmu-miR-425-5p
- mmu-miR-325-3p
- mmu-miR-301b-3p
- mmu-miR-139-5p
- mmu-miR-129-5p
- mmu-miR-384-3p
- mmu-miR-3110-5p
- mmu-miR-3057-5p
- mmu-miR-335-3p
- mmu-miR-466f-3p
- mmu-miR-155-5p
- mmu-miR-10a-5p
- mmu-miR-3470b
- mmu-miR-1934-5p
- mmu-miR-24-3p
- mmu-miR-329-3p
- mmu-miR-7b-5p
- mmu-miR-467e-5p
- mmu-miR-1912-3p
- mmu-miR-503-5p
- mmu-miR-149-5p
- mmu-miR-467b-5p
- mmu-miR-466d-3p
- mmu-miR-290a-5p
- mmu-miR-574-3p
- mmu-miR-1264-3p
- mmu-miR-362-3p
- mmu-miR-150-5p
- mmu-miR-450a-5p
- mmu-miR-126a-5p
- mmu-miR-10b-5p
- mmu-miR-1199-5p
- mmu-miR-1953
- mmu-miR-182-5p
- mmu-miR-466q
- mmu-miR-709
- mmu-miR-665-3p
- mmu-miR-342-5p
- mmu-miR-129-1-3p
- mmu-miR-3085-3p
- mmu-miR-742-3p
- mmu-miR-22-3p
- mmu-miR-3064-5p
- mmu-miR-706
- mmu-miR-200a-3p
- mmu-miR-466a-3p
- mmu-miR-200b-3p

microRNA set: negative regulation of JNK cascade (GO:0046329)
